Relations of Homo sapiens PRRC2A in MSigDB transcription factor motif sets, through Pathway Commons

PRRC2A has its expression controlled by CEBPA; CREB1; EBF2; FOXI1; LEF1; MAZ; PAX3; PITX2; POU2F1; POU3F2; SP1.